GO term: cellular detoxification of cadmium ion
Species: Canis lupus familiaris
Database: Gene Ontology annotations
Description: Any process that reduces or removes the toxicity of cadmium cations in a cell. These include transport of cadmium cations away from sensitive areas and to compartments or complexes whose purpose is sequestration.
Identifier: GO:0098849
Parent terms: is a detoxification of cadmium ion; is a cellular detoxification of metal ion; part of cellular response to cadmium ion
Aspect: biological process
Evidence codes: IEA electronic annotation

Genes annotated directly (3):
- ABCB6 (ATP binding cassette subfamily B member 6): involved in, IEA
- SLC11A1 (solute carrier family 11 member 1): involved in, IEA
- SLC39A8 (solute carrier family 39 member 8): involved in, IEA
